Organism: Xenopus laevis
Source: Xenbase phenotype annotations

Genes whose perturbation gives this phenotype (4):
- fbrsl1.S (fibrosin-like 1 S homeolog): morpholino injection PMID:38501224
- adprhl1.L (ADP-ribosylhydrolase like 1 L homeolog): CRISPR PMID:32726316; morpholino injection PMID:32726316
- adprhl1.S (ADP-ribosylhydrolase like 1 S homeolog): CRISPR PMID:32726316; morpholino injection PMID:32726316
- fbrsl1.L (fibrosin-like 1 L homeolog): morpholino injection PMID:38501224

Phenotype: decreased size of the cardiac ventricle
An abnormal reduction in the size of the cardiac ventricle.
Identifier: XPO:0103416
Synonyms: abnormally small cardiac ventricle
